Organism: Homo sapiens
Source: ChEA3 tissue library, lung
Content: genes co-expressed with the factor in samples of this tissue

Co-expressed genes (300):
ZNF777, ARHGDIA, UBA1, KLC2, RAB35, SRM, SCYL1, CLPTM1, SPINDOC, AP2A1, AP1S1, RAB5C, ANKRD52, CIZ1, ARCN1, RBM42, SDF4, TMEM214, CARM1, BCAR1, FGD1, SHISA4, PLOD3, TSLIG3A, FKBP10,
CDK16, UBE2Z, SZRD1, SIGMAR1, ATAD3A, CD276, STT3A, SGTA, TEX261, METTL13, PLPPR2, PLOD1, GANAB, SUPT5H, GOT2, LRRC59, DDOST, SURF4, SCAF1, YKT6, SMYD5, GARS1, SLC27A4, TPD52L2, NCDN,
SEC61A1, H2AX, ZMYND19, PRKCSH, TCAF1P1, TMEM115, TMEM250, EIF4H, GSK3A, SHMT2, TAF6, SLC25A22, RANGAP1, PTDSS1, SYDE1, PTBP1, E2F7, SMPD4, SF3A2, CCAR2, PTPA, IPO13, KLHL17, TSPAN17, MAPK7,
STRN4, SMARCD1, RBM10, P4HB, LRFN4, UBQLN4, LONP1, POLRMT, PPIB, VARS1, PFN2, SND1, RRS1, WIZ, RAVER1, KLF16, RIC8A, UCK2, SMG8, TUBB, RAB11FIP5, UBFD1, GBA1, RP11-73M18.2, NUP188,
LMNB2, RUSC2, CCDC106, ZNF598, TTYH3, EDC4, TMEM201, PFKP, P3H3, PIK3R2, ALDH4A1, ZDHHC8, ZNF282, ENTR1, ATP5F1B, NELFB, MARCHF4, PPP5C, DDX54, MAMLD1, GPSM1, ATXN2L, STIP1, HIRA, USB1,
RP11-343C2.11, MEN1, ERCC2, ABHD12, TRIM28, TOR4A, PPP2R1A, CENPB, KCTD17, NT5DC2, TAB1, ABL1, POLR3D, PPP1R14B, TMEM240, RCC1L, HGH1, LEMD2, ASIC1, MARS1, DPP3, DOLK, ENTREP3, LLGL1, PES1,
NAGLU, AFG2B, TFE3, UBE2Q1, TMEM185B, SENP3, PUSL1, NACC1, SAE1, GORASP2, MAP2K2, CCT3, PHF23, LDOC1, DVL2, GCN1, SOX12, GYS1, GIT1, THAP4, RPAP1, TSSK5P, GPRIN1, ERF, FAM168B,
SH3BP5L, SART1, PPP1R18, ATG9A, TRAF7, GPR176, NONO, AEN, GPS1, UBALD1, SCAP, MYPOP, NCSTN, GMEB2, PSKH1, GNB2, GRWD1, MTSS2, IFRD2, RNF26, RNF40, PSMD2, PATL1, ZNF768, GJD3,
PLCB3, RPL4, POFUT1, FGFRL1, AP3D1, RGMB, U2AF2, PYCR1, HSF1, MOGS, VCP, C11orf24, HNRNPL, NLGN2, LMF2, GPR37, SLC35A2, DRAP1, TATDN2, CTDNEP1, PLBD2, NOB1, CASTOR2, SEC13, PREB,
MTA2, COPS7A, CERS1, CHAC1, NSMF, FOXD1, SLC35B2, RTL6, SMARCB1, PRDM4, LOXL2, OCRL, PPM1G, RRP1B, RP11-603B24.2, CCT7, HPS6, PKM, AKT1S1, VAT1, ZCCHC3, GRINA, UBQLN1, MGAT4B, RFNG,
EVI5L, CCDC86, PIANP, IPO4, SLC26A6, SRPRA, RPUSD1, NCLN, CCDC71, PRRC2A, DIRAS1, CDR2L, PTGES2, MLF2, FTSJ3, DHX30, TMEM129, ALDH18A1, FAF2, OXSR1, CHPF2, KDM5C, MANBAL, FXR2, MED29,
KRTAP1-5, FAM219A, PRPF19, DPYSL4, MARVELD1, PPP2R5D, GTF2F1, AHCY, CTB-50L17.10, SNRPA, LARP1, NIPA2, KHSRP, ALYREF, AP2B1, SNTA1, SHC1, ZNF668, FAAP100, RPLP0, MFGE8, FJX1, INTS5, PELP1, PCDHGA12

Transcription factor: ELK1 (ETS transcription factor ELK1)
